TCAF2 (Homo sapiens): relations recorded in curated interaction databases

TCAF2 interacts with AVPR2 (BioGRID) [PMID 33961781]; C3AR1 (IntAct/BioGRID) [PMID 28514442, 33961781]; C5AR1 (BioGRID) [PMID 33961781]; CCR1 (BioGRID) [PMID 33961781]; CD27 (IntAct/BioGRID) [PMID 26186194, 28514442, 33961781]; CD44 (IntAct/BioGRID) [PMID 28514442, 33961781]; CSPG5 (BioGRID) [PMID 33961781]; DDR1 (BioGRID) [PMID 33961781]; DLK1 (IntAct/BioGRID) [PMID 26186194, 28514442, 33961781]; EFNB3 (IntAct/BioGRID) [PMID 28514442, 33961781]; FLRT1 (IntAct/BioGRID) [PMID 28514442, 33961781]; FOXF2 (BioGRID) [PMID 33961781]; GYPA (IntAct/BioGRID) [PMID 28514442, 33961781]; GYPB (IntAct/BioGRID) [PMID 28514442, 33961781]; HAVCR2 (IntAct/BioGRID) [PMID 28514442, 33961781]; HCST (BioGRID) [PMID 33961781]; IGFBP6 (IntAct/BioGRID) [PMID 28514442, 33961781]; LRRC15 (BioGRID) [PMID 33961781]; LRRN4CL (BioGRID) [PMID 33961781]; MADCAM1 (IntAct/BioGRID) [PMID 28514442, 33961781]; MANSC1 (IntAct/BioGRID) [PMID 28514442, 33961781]; MEGF9 (BioGRID) [PMID 33961781]; NLGN3 (IntAct/BioGRID) [PMID 28514442, 33961781]; NOG (BioGRID) [PMID 33961781]; NPDC1 (IntAct/BioGRID) [PMID 26186194, 28514442, 33961781].
TCAF2 interacts with NPPB (BioGRID) [PMID 33961781]; NR3C1 (BioGRID) [PMID 31182584]; ODAPH (IntAct/BioGRID) [PMID 28514442, 33961781]; OPTC (BioGRID) [PMID 33961781]; PIANP (IntAct/BioGRID) [PMID 28514442, 33961781]; PRR27 (BioGRID) [PMID 33961781]; RELL1 (IntAct/BioGRID) [PMID 28514442, 33961781]; SLITRK3 (BioGRID) [PMID 33961781]; SMOC1 (BioGRID) [PMID 33961781]; TACR3 (BioGRID) [PMID 33961781]; TAFA3 (IntAct/BioGRID) [PMID 28514442, 33961781]; TMEM108 (IntAct/BioGRID) [PMID 28514442, 33961781]; TNFRSF10C (BioGRID) [PMID 33961781]; TRIM67 (BioGRID) [PMID 36215168]; VSIG4 (IntAct/BioGRID) [PMID 26186194, 28514442, 33961781].